Organism: Sus scrofa
Source: Gene Ontology annotations
Aspect: cellular component
Evidence codes: IBA biological aspect of ancestor; IEA electronic annotation

Genes annotated directly (6):
- CTNNB1 (catenin beta 1): is active in, IEA
- GRID2IP (Grid2 interacting protein): is active in, IEA
- PRR7 (proline rich 7, synaptic): is active in, IBA
- PSD (pleckstrin and Sec7 domain containing): located in, IEA
- PTK2B (protein tyrosine kinase 2 beta): is active in, IEA
- TANC1 (tetratricopeptide repeat, ankyrin repeat and coiled-coil containing 1): is active in, IBA

GO term: postsynaptic density, intracellular component
A network of proteins adjacent to the postsynaptic membrane forming an electron dense disc. Its major components include neurotransmitter receptors and the proteins that spatially and functionally organize neurotransmitter receptors in the adjacent membrane, such as anchoring and scaffolding molecules, signaling enzymes and cytoskeletal components.
Identifier: GO:0099092
Parent terms: is a postsynaptic specialization, intracellular component; part of postsynaptic density
